TCF7L2 (transcription factor 7 like 2)
Homo sapiens, ChEA3 tissue library, prostate

Content: genes co-expressed with the factor in samples of this tissue

Co-expressed genes (300):
AKAP13, DIP2C-AS1, MACF1, CRTC3, FRMD4A, NPIPB4, RORA, ARID5B, ZEB1, MAML2, CARINH, STARD13, SVIL, FOXO1, RUFY3, NUTM2D, CACNB2, KMT2A, DNHD1, PPP1R12B, CHD2, NHSL2, PBX1, SMG1, EGR2,
MYO9A, SMG1P1, ERC1, PARVA, SIK3, RP11-9J18.1, RUNX1, ASH1L, SORBS1, RP11-347C12.1, CFLAR, NOTCH2NLA, BAZ2B, SBF2, CREB3L1, TPCN2, VPS13D, VMP1, SYTL4, CREBBP, GAB2, TACC2, SMG1P7, PIEZO2, TIAM2,
PLA2R1, AOPEP, NBPF9, MIDEAS, SYNE1, CACNA1C, AHNAK, SLC2A3, PCSK7, KIAA1217, NFATC2, ZNF655, SMG1P3, DNMBP, NUTM2B, TSSC2, RP11-274B21.1, TPM1, PRDM11, VSTM4, LRCH1, AF111168.1, SHROOM4, ACCS, CCSER2,
CLMN, MDM4, AKNA, ATXN2, PHLDB1, HIPK3, KLF6, NBEA, PIGL, ATXN7, DISC1, ARID3B, DMD, REV3L, DLC1, INSYN2A, SLF2, STARD9, NDEL1, ARMCX4, TTBK2, ACOT11, SFMBT2, CHD9, ARIH1,
PLAGL1, HELB, ATXN1, SYT2, RASGEF1B, TEP1, RRN3P1, HIVEP3, CA5B, MLYCD, SOCS2, ZFP36, CSPG4P12, AC009060.1, TRIM56, GOLGA2P5, DICER1, RSKR, INO80D, RYR3, HLA-L, C2CD3, NPIPB5, CRISPLD2, ARID1B,
TCF7, DENND2B, NFASC, LARGE1, BMS1P1, RP11-437B10.1, TMEM106A, ADGRE2, CIITA, SETBP1, FARP1, RBMS3, SPEN, PLEKHG2, CHFR, REL, ADAMTS4, AC004813.1, USP6NL, SYNE3, UVRAG, PGM2L1, NUTM2G, GTF2IP7, GSDMB,
GPATCH2L, ATF7, ZNF483, DACT1, LRRC37A3, DET1, LRRTM2, PEAK1, CLEC16A, TSC22D2, RNF152, SYNE2, RIC3, MPPED2, ENTPD1, TVP23C, AL136097.1, NAV1, CHP2, ZNF277, PRDM2, ITGAX, SMG1P4, TATDN1P1, MMP19,
EMP1, ZRANB1, GAN, RP11-568K15.1, ZBTB20, SLC8A1, EGR1, ARHGAP17, RP11-252A24.2, IL6ST, ANKRD36, UBAP1L, TET1, ZEB2, TCF4, EHBP1L1, CLEC2D, AK3P5, KSR1, ANKRD44, ATXN3, ALPK1, ZNF333, FMN1, TSHZ2,
PGR, AGO3, LRCH3, FMNL3, RP11-188C12.2, RP11-551L14.4, PALLD, PHF21A, SLC22A5, SMG6, SPDYE5, CHST12, EPC1, SHANK2, GALNT16, ZNF154, PCF11, XYLT1, IRAK3, CATSPER2, SH3PXD2A, TIMM23B, WTIP, ANKLE1, SPATA31G1,
GOLGA8N, LPP, ELF2, PAPPA, RFFL, RBPMS, NUTM2A, RBM47, CNKSR3, PTPN14, FOXN3, ZNF609, SYNPO2, RP11-139K1.2, CRACR2A, MAGI2, ABCA8, TRPC4, CEP112, GPR183, ATP5PDP4, AC073333.1, SYT15, DNM1P51, CDKL5,
MEIS1, EPB41L4A, PREX2, PLEKHM1P1, FNBP4, NFIA, IRAG1, AMN1, OLA1P3, RC3H1, ARL17B, RP11-308D16.2, MPEG1, RABGAP1L, MBD5, POGZ, RGPD6, BTRC, PLEKHA5, KCND3, ETF1P2, BCO2, MACROD2, IGSF6, SEC31B,
ZNF571, KANSL1, ETV6, YLPM1, ADAMTS9, SLFN12L, PRSS48, GLB1L3, FAM120B, NEDD4, ANKRD12, ESRRG, SAMD4A, CGNL1, ABCA6, AHI1, AC017081.1, AC017081.3, GTF2IRD2, PER2, CRY2, HMBOX1, PMM2, SERPINB9, PARP6
